microRNA set: NONHSAG051565
Species: Homo sapiens
Database: miEAA, NPInter mature

microRNAs (10):
- hsa-miR-204-3p
- hsa-miR-138-2-3p
- hsa-miR-338-3p
- hsa-miR-149-3p
- hsa-miR-668-3p
- hsa-miR-6504-3p
- hsa-miR-211-3p
- hsa-miR-1298-5p
- hsa-miR-3064-3p
- hsa-miR-370-3p
